GO term: extracellular matrix (part 1 of 2)
Species: Homo sapiens
Database: Gene Ontology annotations
Description: A structure lying external to one or more cells, which provides structural support, biochemical or biomechanical cues for cells or tissues.
Identifier: GO:0031012
Synonyms: proteinaceous extracellular matrix
Parent terms: is a external encapsulating structure
Child terms with annotated genes: basement membrane (156); interstitial matrix (235); network-forming collagen trimer (9); specialized extracellular matrix (21); basement membrane/interstitial matrix interface (6)
Aspect: cellular component
Evidence codes: EXP inferred from experiment; HDA high-throughput direct assay; IBA biological aspect of ancestor; IC inferred by curator; IDA direct assay; IEA electronic annotation; IMP mutant phenotype; ISS sequence or structural similarity; NAS non-traceable author statement; TAS traceable author statement

Genes annotated directly (350):
- A2M: colocalizes with, HDA (part of mesenchymal stem cell of adipose tissue) PMID:28327460 | located in, HDA (part of colon) PMID:25037231; HDA (part of liver) PMID:25037231; HDA (part of omentum; part of mammary gland) PMID:28675934
- ABI3BP: colocalizes with, HDA (part of ascending aorta) PMID:20551380 | located in, HDA (part of atrium auricular region; part of myocardium of atrium) PMID:27559042; HDA (part of omentum) PMID:28675934
- ACAN (aggrecan): colocalizes with, HDA (part of ascending aorta) PMID:20551380 | located in, HDA (part of saphenous vein) PMID:27068509; IEA
- ADAM11: colocalizes with, ISS (part of heart left ventricle) PMID:22261194
- ADAM19: located in, HDA (part of bone marrow) PMID:28344315
- ADAMDEC1: located in, HDA (part of colon) PMID:25037231
- ADAMTS1: colocalizes with, HDA (part of fibroblast of dermis) PMID:28327460 | is active in, IBA | located in, IEA
- ADAMTS10: is active in, IBA | located in, IDA PMID:21402694
- ADAMTS13: is active in, IBA | located in, TAS PMID:11557746
- ADAMTS17: is active in, IBA | located in, IDA PMID:28176809; IEA
- ADAMTS20: colocalizes with, TAS (part of heart left ventricle) PMID:22261194 | is active in, IBA
- ADAMTS3: colocalizes with, TAS (part of heart left ventricle) PMID:22261194 | is active in, IBA | located in, NAS PMID:11812023
- ADAMTS4: is active in, IBA | located in, HDA (part of fibroblast; part of embryonic stem cell) PMID:23658023
- ADAMTS5: is active in, IBA | located in, TAS PMID:10438522; IEA
- ADAMTS8 (ADAM metallopeptidase with thrombospondin type 1 motif 8): colocalizes with, ISS (part of heart left ventricle) PMID:22261194 | is active in, IBA | located in, IEA
- ADAMTS9 (ADAM metallopeptidase with thrombospondin type 1 motif 9): colocalizes with, ISS (part of heart left ventricle) PMID:22261194 | is active in, IBA | located in, IDA PMID:12514189
- ADAMTSL4 (ADAMTS like 4): colocalizes with, HDA (part of fibroblast of dermis) PMID:28327460 | is active in, IBA | located in, HDA (part of liver) PMID:25037231; IEA
- ADAMTSL5: is active in, IBA | located in, IDA PMID:23010571
- ADIPOQ: located in, HDA (part of omentum) PMID:28675934
- AEBP1: colocalizes with, HDA (part of ascending aorta) PMID:20551380 | located in, HDA (part of colon) PMID:25037231; HDA (part of mesenchymal stem cell of the bone marrow) PMID:28327460; HDA (part of omentum; part of mammary gland) PMID:28675934
- AGRN: colocalizes with, HDA (part of ascending aorta) PMID:20551380; TAS (part of heart left ventricle) PMID:22261194 | is active in, IC (part of articular chondrocyte) PMID:26290588 | located in, IDA PMID:17628813; HDA (part of embryonic stem cell) PMID:23658023; HDA (part of saphenous vein) PMID:27068509; HDA (part of atrium auricular region; part of myocardium of atrium) PMID:27559042; 1 more
- AGT: located in, HDA (part of liver) PMID:25037231
- AMBP: located in, HDA (part of colon) PMID:25037231; HDA (part of liver) PMID:25037231; HDA (part of atrium auricular region; part of myocardium of atrium) PMID:27559042; HDA (part of omentum) PMID:28675934
- AMELX (amelogenin X-linked): is active in, IBA | located in, IDA PMID:2509010; IEA
- AMELY: is active in, IBA | located in, IC PMID:1734713; IEA
- AMTN: located in, IEA; ISS PMID:16304441; ISS PMID:16787391
- ANGPTL2: is active in, IBA | located in, HDA (part of omentum) PMID:28675934
- ANGPTL6: is active in, IBA | located in, HDA (part of liver) PMID:25037231
- ANXA1: located in, HDA (part of colon) PMID:25037231; HDA (part of liver) PMID:25037231; HDA (part of bone marrow) PMID:28344315; HDA (part of omentum; part of mammary gland) PMID:28675934
- ANXA11 (annexin A11): located in, HDA (part of colon) PMID:25037231; HDA (part of liver) PMID:25037231; HDA (part of bone marrow) PMID:28344315
- ANXA2: colocalizes with, HDA (part of mesenchymal stem cell of the bone marrow; part of mesenchymal stem cell of adipose tissue) PMID:28327460; ISS (part of heart left ventricle) PMID:22261194 | located in, HDA (part of colon) PMID:25037231; HDA (part of liver) PMID:25037231; HDA (part of atrium auricular region; part of myocardium of atrium) PMID:27559042; HDA (part of omentum; part of mammary gland) PMID:28675934
- ANXA4: located in, HDA (part of colon) PMID:25037231; HDA (part of omentum) PMID:28675934
- ANXA5: colocalizes with, HDA (part of mesenchymal stem cell of the bone marrow) PMID:28327460 | located in, HDA (part of omentum; part of mammary gland) PMID:28675934
- ANXA6: colocalizes with, HDA (part of mesenchymal stem cell of the bone marrow) PMID:28327460 | located in, HDA (part of colon) PMID:25037231; HDA (part of liver) PMID:25037231; HDA (part of bone marrow) PMID:28344315; HDA (part of omentum) PMID:28675934
- ANXA7: located in, HDA (part of liver) PMID:25037231
- ANXA8: located in, HDA (part of omentum) PMID:28675934
- APOE: located in, IDA PMID:9488694
- ASPN: colocalizes with, HDA (part of ascending aorta) PMID:20551380 | located in, IDA PMID:17827158; HDA (part of colon) PMID:25037231; HDA (part of liver) PMID:25037231; HDA (part of saphenous vein) PMID:27068509; 3 more
- BCAM: located in, HDA (part of atrium auricular region; part of myocardium of atrium) PMID:27559042
- BGN: colocalizes with, HDA (part of ascending aorta) PMID:20551380; ISS (part of heart left ventricle) PMID:22261194 | located in, NAS PMID:1860845; HDA (part of colon) PMID:25037231; HDA (part of liver) PMID:25037231; HDA (part of atrium auricular region; part of myocardium of atrium) PMID:27559042; 3 more
- C17orf58 (chromosome 17 open reading frame 58): located in, HDA (part of colon) PMID:25037231
- C1QA: located in, HDA (part of omentum) PMID:28675934
- C1QB: located in, HDA (part of colon) PMID:25037231; HDA (part of omentum) PMID:28675934
- C1QC: located in, HDA (part of colon) PMID:25037231; HDA (part of bone marrow) PMID:28344315; HDA (part of omentum) PMID:28675934
- CBLN1: located in, HDA (part of liver) PMID:25037231
- CBLN4: located in, HDA (part of liver) PMID:25037231
- CCBE1: is active in, IBA | located in, IDA PMID:21778431
- CCN1: is active in, IBA | located in, HDA (part of fibroblast; part of embryonic stem cell) PMID:23658023; HDA (part of mesenchymal stem cell of adipose tissue; part of fibroblast of dermis) PMID:28327460
- CCN2: colocalizes with, HDA (part of mesenchymal stem cell of adipose tissue) PMID:28327460 | is active in, IBA | located in, TAS PMID:10809757; IEA
- CD248: located in, TAS PMID:10947988
- CDH13: located in, HDA (part of atrium auricular region; part of myocardium of atrium) PMID:27559042
- CDH2: located in, HDA (part of atrium auricular region; part of myocardium of atrium) PMID:27559042
- CHI3L1: located in, NAS PMID:8245017
- CILP: located in, HDA (part of saphenous vein) PMID:27068509; HDA (part of atrium auricular region; part of myocardium of atrium) PMID:27559042; IDA PMID:9722583
- CLC: located in, HDA (part of bone marrow) PMID:28344315
- CLEC14A: located in, HDA (part of vein endothelial cell) PMID:23979707
- CLEC3B: colocalizes with, ISS (part of heart left ventricle) PMID:22261194 | located in, HDA (part of omentum) PMID:28675934
- CLIC3: located in, IDA PMID:28198360
- CMA1: colocalizes with, HDA (part of ascending aorta) PMID:20551380 | located in, HDA (part of atrium auricular region; part of myocardium of atrium) PMID:27559042
- COCH: is active in, IBA | located in, IDA PMID:22610276; IEA
- COL10A1: is active in, IBA | located in, EXP PMID:17876790; HDA (part of colon) PMID:25037231; HDA (part of liver) PMID:25037231; HDA (part of bone marrow) PMID:28344315
- COL11A1: is active in, IBA | located in, NAS PMID:17876790; HDA (part of mesenchymal stem cell of the bone marrow; part of mesenchymal stem cell of adipose tissue) PMID:28327460; HDA (part of omentum; part of mammary gland) PMID:28675934; IEA
- COL11A2: is active in, IBA | located in, NAS PMID:17876790; HDA (part of bone marrow) PMID:28344315; HDA (part of omentum) PMID:28675934
- COL12A1: colocalizes with, HDA (part of ascending aorta) PMID:20551380 | located in, HDA (part of fibroblast) PMID:23658023; HDA (part of vein endothelial cell) PMID:23979707; HDA (part of colon) PMID:25037231; HDA (part of liver) PMID:25037231; 2 more
- COL13A1: located in, HDA (part of colon) PMID:25037231; HDA (part of omentum) PMID:28675934
- COL14A1: colocalizes with, HDA (part of ascending aorta) PMID:20551380; ISS (part of heart left ventricle) PMID:22261194 | located in, NAS PMID:2187872; HDA (part of colon) PMID:25037231; HDA (part of liver) PMID:25037231; HDA (part of mesenchymal stem cell of the bone marrow) PMID:28327460; 1 more
- COL15A1: colocalizes with, HDA (part of ascending aorta) PMID:20551380; ISS (part of heart left ventricle) PMID:22261194 | located in, HDA (part of colon) PMID:25037231; HDA (part of saphenous vein) PMID:27068509; HDA (part of atrium auricular region; part of myocardium of atrium) PMID:27559042; HDA (part of omentum) PMID:28675934
- COL16A1: located in, HDA (part of colon) PMID:25037231; HDA (part of liver) PMID:25037231; HDA (part of saphenous vein) PMID:27068509; HDA (part of mesenchymal stem cell of the bone marrow; part of mesenchymal stem cell of adipose tissue; part of fibroblast of dermis) PMID:28327460; 2 more
- COL17A1: is active in, IBA | located in, HDA (part of colon) PMID:25037231; HDA (part of bone marrow) PMID:28344315
- COL18A1: colocalizes with, HDA (part of ascending aorta) PMID:20551380; TAS (part of heart left ventricle) PMID:22261194 | is active in, IBA | located in, HDA (part of embryonic stem cell) PMID:23658023; HDA (part of vein endothelial cell) PMID:23979707; HDA (part of colon) PMID:25037231; HDA (part of liver) PMID:25037231; 2 more
- COL19A1: is active in, IBA | located in, NAS PMID:1639419; HDA (part of colon) PMID:25037231
- COL1A1: colocalizes with, HDA (part of ascending aorta) PMID:20551380 | located in, HDA (part of embryonic stem cell; part of fibroblast) PMID:23658023; HDA (part of colon) PMID:25037231; HDA (part of liver) PMID:25037231; HDA (part of atrium auricular region; part of myocardium of atrium) PMID:27559042; 4 more
- COL1A2: colocalizes with, HDA (part of ascending aorta) PMID:20551380 | is active in, IBA | located in, HDA (part of embryonic stem cell; part of fibroblast) PMID:23658023; HDA (part of colon) PMID:25037231; HDA (part of liver) PMID:25037231; HDA (part of atrium auricular region; part of myocardium of atrium) PMID:27559042; 4 more
- COL20A1: colocalizes with, TAS (part of heart left ventricle) PMID:22261194
- COL21A1: colocalizes with, HDA (part of ascending aorta) PMID:20551380 | is active in, IBA | located in, HDA (part of colon) PMID:25037231; HDA (part of omentum) PMID:28675934
- COL23A1: is active in, IBA | located in, HDA (part of colon) PMID:25037231
- COL24A1: located in, HDA (part of liver) PMID:25037231; HDA (part of omentum) PMID:28675934
- COL25A1: located in, HDA (part of colon) PMID:25037231
- COL26A1: is active in, IBA | located in, HDA (part of embryonic stem cell) PMID:23658023; IEA
- COL27A1: is active in, IBA | located in, HDA (part of bone marrow) PMID:28344315
- COL28A1 (collagen type XXVIII alpha 1 chain): is active in, IBA | located in, HDA (part of colon) PMID:25037231; HDA (part of liver) PMID:25037231; HDA (part of atrium auricular region; part of myocardium of atrium) PMID:27559042; HDA (part of omentum) PMID:28675934
- COL2A1: is active in, IDA PMID:7829510; IBA | located in, NAS PMID:17876790; HDA (part of embryonic stem cell) PMID:23658023; HDA (part of atrium auricular region; part of myocardium of atrium) PMID:27559042; HDA (part of mesenchymal stem cell of the bone marrow; part of mesenchymal stem cell of adipose tissue; part of fibroblast of dermis) PMID:28327460; 3 more
- COL3A1: colocalizes with, TAS (part of heart left ventricle) PMID:22261194 | is active in, IBA | located in, IMP PMID:14970208; HDA (part of colon) PMID:25037231; HDA (part of liver) PMID:25037231; HDA (part of atrium auricular region; part of myocardium of atrium) PMID:27559042; 5 more
- COL4A1: colocalizes with, ISS (part of heart left ventricle) PMID:22261194 | is active in, IBA | located in, HDA (part of fibroblast; part of embryonic stem cell) PMID:23658023; HDA (part of vein endothelial cell) PMID:23979707; HDA (part of colon) PMID:25037231; HDA (part of liver) PMID:25037231; 5 more
- COL4A2: colocalizes with, HDA (part of ascending aorta) PMID:20551380; TAS (part of heart left ventricle) PMID:22261194; ISS (part of heart left ventricle) PMID:22261194 | is active in, IBA | located in, HDA (part of fibroblast; part of embryonic stem cell) PMID:23658023; HDA (part of vein endothelial cell) PMID:23979707; HDA (part of colon) PMID:25037231; HDA (part of liver) PMID:25037231; 5 more
- COL4A3: is active in, IBA | located in, HDA (part of colon) PMID:25037231; HDA (part of liver) PMID:25037231; HDA (part of bone marrow) PMID:28344315; HDA (part of omentum) PMID:28675934
- COL4A4: is active in, IBA | located in, HDA (part of colon) PMID:25037231
- COL4A5 (collagen type IV alpha 5 chain): is active in, IBA | located in, HDA (part of bone marrow) PMID:28344315; HDA (part of omentum) PMID:28675934
- COL4A6: is active in, IBA | located in, HDA (part of colon) PMID:25037231; HDA (part of bone marrow) PMID:28344315; HDA (part of omentum) PMID:28675934
- COL5A1: colocalizes with, HDA (part of ascending aorta) PMID:20551380 | is active in, IBA | located in, IMP PMID:14970208; HDA (part of colon) PMID:25037231; HDA (part of liver) PMID:25037231; HDA (part of atrium auricular region; part of myocardium of atrium) PMID:27559042; 4 more
- COL5A2: is active in, IBA | located in, NAS PMID:17666000; NAS PMID:17876790; HDA (part of colon) PMID:25037231; HDA (part of liver) PMID:25037231; 5 more
- COL5A3: is active in, IBA | located in, HDA (part of atrium auricular region; part of myocardium of atrium) PMID:27559042; HDA (part of bone marrow) PMID:28344315; HDA (part of omentum; part of mammary gland) PMID:28675934; IEA
- COL6A1: colocalizes with, HDA (part of ascending aorta) PMID:20551380; ISS (part of heart left ventricle) PMID:22261194 | is active in, IBA | located in, HDA (part of fibroblast) PMID:23658023; HDA (part of colon) PMID:25037231; HDA (part of liver) PMID:25037231; HDA (part of atrium auricular region; part of myocardium of atrium) PMID:27559042; 3 more
- COL6A2: colocalizes with, HDA (part of ascending aorta) PMID:20551380; ISS (part of heart left ventricle) PMID:22261194 | is active in, IBA | located in, HDA (part of fibroblast) PMID:23658023; HDA (part of colon) PMID:25037231; HDA (part of liver) PMID:25037231; HDA (part of atrium auricular region; part of myocardium of atrium) PMID:27559042; 4 more
- COL6A3: colocalizes with, HDA (part of ascending aorta) PMID:20551380; ISS (part of heart left ventricle) PMID:22261194 | located in, IDA PMID:18400749; HDA (part of fibroblast) PMID:23658023; HDA (part of colon) PMID:25037231; HDA (part of liver) PMID:25037231; 3 more
- COL6A5: colocalizes with, ISS (part of heart left ventricle) PMID:22261194 | is active in, IBA | located in, HDA (part of bone marrow) PMID:28344315; HDA (part of omentum) PMID:28675934
- COL6A6: is active in, IBA | located in, IDA PMID:18400749; HDA (part of liver) PMID:25037231; HDA (part of atrium auricular region; part of myocardium of atrium) PMID:27559042; HDA (part of omentum; part of mammary gland) PMID:28675934
- COL7A1: colocalizes with, ISS (part of heart left ventricle) PMID:22261194 | located in, HDA (part of colon) PMID:25037231; HDA (part of liver) PMID:25037231; HDA (part of bone marrow) PMID:28344315; HDA (part of omentum) PMID:28675934
- COL8A1: colocalizes with, HDA (part of ascending aorta) PMID:20551380 | is active in, IBA | located in, HDA (part of vein endothelial cell) PMID:23979707; HDA (part of colon) PMID:25037231; HDA (part of saphenous vein) PMID:27068509; HDA (part of atrium auricular region; part of myocardium of atrium) PMID:27559042; 2 more
- COL8A2: colocalizes with, HDA (part of ascending aorta) PMID:20551380 | is active in, IBA | located in, NAS PMID:2019595; HDA (part of colon) PMID:25037231; HDA (part of omentum) PMID:28675934
- COL9A1: is active in, IBA | located in, HDA (part of colon) PMID:25037231
- COL9A2: is active in, IBA | located in, HDA (part of colon) PMID:25037231
- COL9A3: located in, HDA (part of colon) PMID:25037231
- COLQ: located in, HDA (part of liver) PMID:25037231
- COMP: colocalizes with, HDA (part of ascending aorta) PMID:20551380 | is active in, IBA | located in, IDA PMID:18285447; TAS PMID:7713493
- CPA3: located in, HDA (part of atrium auricular region; part of myocardium of atrium) PMID:27559042
- CPZ: located in, IDA PMID:33217972
- CRELD1: is active in, IBA | located in, HDA (part of omentum) PMID:28675934
- CRISP3: located in, NAS PMID:12223513
- CSPG4: located in, HDA (part of saphenous vein) PMID:27068509; HDA (part of omentum) PMID:28675934
- CSTB: located in, HDA (part of liver) PMID:25037231; HDA (part of omentum) PMID:28675934
- CTHRC1: located in, HDA (part of omentum) PMID:28675934
- CTSB: colocalizes with, HDA (part of mesenchymal stem cell of the bone marrow) PMID:28327460 | located in, HDA (part of colon) PMID:25037231; HDA (part of liver) PMID:25037231; HDA (part of bone marrow) PMID:28344315; HDA (part of omentum) PMID:28675934
- CTSC: located in, HDA (part of bone marrow) PMID:28344315
- CTSD: colocalizes with, HDA (part of ascending aorta) PMID:20551380 | located in, HDA (part of liver) PMID:25037231; HDA (part of bone marrow) PMID:28344315; HDA (part of omentum) PMID:28675934
- CTSF: located in, HDA (part of liver) PMID:25037231
- CTSG: colocalizes with, HDA (part of ascending aorta) PMID:20551380 | located in, HDA (part of colon) PMID:25037231; HDA (part of liver) PMID:25037231; HDA (part of atrium auricular region; part of myocardium of atrium) PMID:27559042; HDA (part of bone marrow) PMID:28344315; 1 more
- CTSH: located in, HDA (part of liver) PMID:25037231
- CTSL: located in, HDA (part of liver) PMID:25037231
- CTSS: located in, HDA (part of liver) PMID:25037231; HDA (part of bone marrow) PMID:28344315
- CTSZ: located in, HDA (part of liver) PMID:25037231; HDA (part of bone marrow) PMID:28344315
- CXCL12: located in, HDA (part of colon) PMID:25037231; HDA (part of liver) PMID:25037231
- DAG1: is active in, IC (part of articular chondrocyte) PMID:26290588; ISS (part of myotube); ISS | located in, HDA (part of atrium auricular region; part of myocardium of atrium) PMID:27559042
- DCN: colocalizes with, HDA (part of ascending aorta) PMID:20551380; ISS (part of heart left ventricle) PMID:22261194 | located in, HDA (part of colon) PMID:25037231; HDA (part of liver) PMID:25037231; HDA (part of atrium auricular region; part of myocardium of atrium) PMID:27559042; HDA (part of mesenchymal stem cell of the bone marrow) PMID:28327460; 1 more
- DGCR6: located in, TAS PMID:8733130
- DMP1: is active in, IBA | located in, TAS PMID:8509401; IEA
- DPT: colocalizes with, HDA (part of ascending aorta) PMID:20551380; ISS (part of heart left ventricle) PMID:22261194 | located in, HDA (part of colon) PMID:25037231; HDA (part of liver) PMID:25037231; HDA (part of saphenous vein) PMID:27068509; HDA (part of atrium auricular region; part of myocardium of atrium) PMID:27559042; 1 more
- DSPP: located in, TAS PMID:8995371
- ECM1: located in, HDA (part of colon) PMID:25037231; HDA (part of liver) PMID:25037231; HDA (part of saphenous vein) PMID:27068509; NAS PMID:9367673; 1 more
- ECM2 (extracellular matrix protein 2): is active in, IBA | located in, TAS PMID:9790758; IEA
- EDIL3: located in, HDA (part of vein endothelial cell) PMID:23979707; HDA (part of saphenous vein) PMID:27068509; HDA (part of mesenchymal stem cell of the bone marrow) PMID:28327460
- EFEMP1: colocalizes with, HDA (part of ascending aorta) PMID:20551380 | is active in, IBA | located in, TAS PMID:10369267; HDA (part of colon) PMID:25037231; HDA (part of liver) PMID:25037231; HDA (part of omentum) PMID:28675934; 1 more
- EFEMP2: is active in, IBA | located in, HDA (part of mesenchymal stem cell of the bone marrow) PMID:28327460
- EGFL7: located in, HDA (part of embryonic stem cell) PMID:23658023; HDA (part of liver) PMID:25037231; HDA (part of omentum) PMID:28675934
- ELANE: located in, HDA (part of liver) PMID:25037231; HDA (part of bone marrow) PMID:28344315
- ELN: located in, HDA (part of colon) PMID:25037231; HDA (part of liver) PMID:25037231; HDA (part of atrium auricular region; part of myocardium of atrium) PMID:27559042; HDA (part of mesenchymal stem cell of adipose tissue) PMID:28327460; 3 more
- EMILIN1: colocalizes with, HDA (part of ascending aorta) PMID:20551380 | is active in, IBA | located in, NAS PMID:22566882; HDA (part of embryonic stem cell; part of fibroblast) PMID:23658023; HDA (part of vein endothelial cell) PMID:23979707; HDA (part of colon) PMID:25037231; 6 more
- EMILIN2: is active in, IBA | located in, NAS PMID:22566882; HDA (part of embryonic stem cell) PMID:23658023; HDA (part of colon) PMID:25037231; HDA (part of liver) PMID:25037231; 2 more
- EMILIN3: colocalizes with, ISS (part of heart left ventricle) PMID:22261194 | is active in, IBA | located in, HDA (part of colon) PMID:25037231; HDA (part of liver) PMID:25037231
- EPYC: is active in, IBA; IEA
- ESM1 (endothelial cell specific molecule 1): is active in, HDA PMID:27068509 | located in, HDA PMID:33266304
- F12 (coagulation factor XII): located in, HDA (part of liver) PMID:25037231
- F13A1: located in, HDA (part of colon) PMID:25037231; HDA (part of bone marrow) PMID:28344315; HDA (part of omentum) PMID:28675934
- F2: colocalizes with, HDA (part of fibroblast of dermis) PMID:28327460 | is active in, IBA
- F3 (coagulation factor III, tissue factor): located in, IDA PMID:2704749
- F7: located in, HDA (part of liver) PMID:25037231
- F9: located in, HDA (part of colon) PMID:25037231; HDA (part of liver) PMID:25037231
- FBLN1: colocalizes with, HDA (part of ascending aorta) PMID:20551380 | located in, IDA (part of fibroblast of gingiva) PMID:2269669; HDA (part of colon) PMID:25037231; HDA (part of liver) PMID:25037231; HDA (part of mesenchymal stem cell of the bone marrow; part of mesenchymal stem cell of adipose tissue; part of fibroblast of dermis) PMID:28327460; 1 more
- FBLN2: colocalizes with, ISS (part of heart left ventricle) PMID:22261194 | is active in, IBA | located in, HDA (part of embryonic stem cell) PMID:23658023; HDA (part of colon) PMID:25037231; HDA (part of liver) PMID:25037231; HDA (part of atrium auricular region; part of myocardium of atrium) PMID:27559042; 2 more
- FBLN5: colocalizes with, HDA (part of ascending aorta) PMID:20551380 | is active in, IBA | located in, TAS PMID:10428823; IDA PMID:17035250; HDA (part of colon) PMID:25037231; HDA (part of liver) PMID:25037231; 2 more
- FBN1: colocalizes with, HDA (part of ascending aorta) PMID:20551380 | is active in, IBA | located in, HDA (part of embryonic stem cell; part of fibroblast) PMID:23658023; HDA (part of vein endothelial cell) PMID:23979707; HDA (part of colon) PMID:25037231; HDA (part of liver) PMID:25037231; 5 more
- FBN2 (fibrillin 2): is active in, IBA | located in, HDA (part of embryonic stem cell) PMID:23658023; HDA (part of mesenchymal stem cell of the bone marrow; part of mesenchymal stem cell of adipose tissue; part of fibroblast of dermis) PMID:28327460; HDA (part of omentum; part of mammary gland) PMID:28675934
- FCN1: is active in, IBA | located in, HDA (part of bone marrow) PMID:28344315
- FGA: located in, HDA (part of colon) PMID:25037231; HDA (part of liver) PMID:25037231; HDA (part of bone marrow) PMID:28344315; HDA (part of omentum; part of mammary gland) PMID:28675934
- FGB: is active in, IBA | located in, HDA (part of colon) PMID:25037231; HDA (part of liver) PMID:25037231; HDA (part of mesenchymal stem cell of the bone marrow) PMID:28327460; HDA (part of bone marrow) PMID:28344315; 1 more
- FGFBP3: located in, HDA (part of embryonic stem cell) PMID:23658023
- FGG: is active in, IBA | located in, HDA (part of colon) PMID:25037231; HDA (part of liver) PMID:25037231; HDA (part of mesenchymal stem cell of the bone marrow) PMID:28327460; HDA (part of bone marrow) PMID:28344315; 1 more
- FGL2: is active in, IBA | located in, HDA (part of mesenchymal stem cell of adipose tissue) PMID:28327460
- FLG: located in, HDA (part of bone marrow) PMID:28344315
- FLRT1: located in, NAS PMID:10644439
- FLRT2: located in, NAS PMID:10644439
- FLRT3: located in, NAS PMID:10644439
- FMOD: colocalizes with, HDA (part of ascending aorta) PMID:20551380 | located in, HDA (part of atrium auricular region; part of myocardium of atrium) PMID:27559042; TAS PMID:8093006; IEA
- FN1: colocalizes with, HDA (part of ascending aorta) PMID:20551380; ISS (part of heart left ventricle) PMID:22261194 | is active in, IDA PMID:26571399 | located in, IDA (part of fibroblast of lung) PMID:16157329; IDA (part of mesangial cell) PMID:1632457; HDA (part of fibroblast; part of embryonic stem cell) PMID:23658023; HDA (part of vein endothelial cell) PMID:23979707; 8 more
- FRAS1: colocalizes with, ISS (part of heart left ventricle) | is active in, IBA
- FREM3: colocalizes with, TAS (part of heart left ventricle) PMID:22261194 | is active in, IBA
- GDF10: located in, HDA (part of saphenous vein) PMID:27068509
- GDF15: colocalizes with, HDA (part of mesenchymal stem cell of adipose tissue; part of fibroblast of dermis) PMID:28327460
- GH1: colocalizes with, HDA (part of fibroblast of dermis) PMID:28327460
- GP6: located in, IDA PMID:28032533
- GPC1: is active in, IBA | located in, HDA (part of atrium auricular region; part of myocardium of atrium) PMID:27559042; IEA; ISS
- GPLD1: located in, ISS
- GREM1: colocalizes with, HDA (part of mesenchymal stem cell of adipose tissue) PMID:28327460 | located in, HDA (part of colon) PMID:25037231
- HAPLN1: colocalizes with, HDA (part of ascending aorta) PMID:20551380 | located in, TAS PMID:2286376; HDA (part of vein endothelial cell) PMID:23979707; HDA (part of saphenous vein) PMID:27068509; HDA (part of mesenchymal stem cell of the bone marrow; part of mesenchymal stem cell of adipose tissue) PMID:28327460; 1 more
- HAPLN2: located in, ISS; IEA
- HMCN1: colocalizes with, TAS (part of heart left ventricle) PMID:22261194 | is active in, IBA | located in, HDA (part of bone marrow) PMID:28344315
- HMCN2: located in, HDA (part of saphenous vein) PMID:27068509
- HPSE2: is active in, IBA | located in, IDA PMID:20576607
- HPX: located in, HDA (part of omentum) PMID:28675934
- HRG: located in, HDA (part of colon) PMID:25037231; HDA (part of liver) PMID:25037231; HDA (part of bone marrow) PMID:28344315; HDA (part of omentum; part of mammary gland) PMID:28675934
- HRNR: located in, HDA (part of bone marrow) PMID:28344315
- HSPG2: colocalizes with, HDA (part of ascending aorta) PMID:20551380 | located in, HDA (part of fibroblast; part of embryonic stem cell) PMID:23658023; HDA (part of vein endothelial cell) PMID:23979707; HDA (part of colon) PMID:25037231; HDA (part of liver) PMID:25037231; 3 more
- HTRA1: colocalizes with, HDA (part of ascending aorta) PMID:20551380; HDA (part of mesenchymal stem cell of the bone marrow; part of mesenchymal stem cell of adipose tissue; part of fibroblast of dermis) PMID:28327460 | is active in, IBA | located in, HDA (part of vein endothelial cell) PMID:23979707; HDA (part of saphenous vein) PMID:27068509
- ICAM1: located in, HDA (part of atrium auricular region; part of myocardium of atrium) PMID:27559042
- IFNA2: colocalizes with, HDA (part of mesenchymal stem cell of adipose tissue; part of fibroblast of dermis) PMID:28327460 | located in, HDA (part of omentum) PMID:28675934
- IGFBP7: colocalizes with, HDA (part of ascending aorta) PMID:20551380 | located in, HDA (part of liver) PMID:25037231; HDA (part of atrium auricular region; part of myocardium of atrium) PMID:27559042
- IL7: located in, HDA (part of omentum) PMID:28675934
- IMPG1: located in, TAS PMID:9691169
- IMPG2: located in, TAS PMID:10702256
- INHBE: located in, HDA (part of liver) PMID:25037231
- ITIH1 (inter-alpha-trypsin inhibitor heavy chain 1): located in, HDA (part of colon) PMID:25037231; HDA (part of liver) PMID:25037231; HDA (part of omentum; part of mammary gland) PMID:28675934; IEA
- ITIH2: colocalizes with, HDA (part of mesenchymal stem cell of adipose tissue; part of fibroblast of dermis) PMID:28327460 | located in, HDA (part of colon) PMID:25037231; HDA (part of omentum) PMID:28675934
- ITIH4: located in, HDA (part of liver) PMID:25037231; HDA (part of omentum) PMID:28675934
- ITIH5: located in, HDA (part of colon) PMID:25037231; HDA (part of omentum) PMID:28675934
- KERA: located in, NAS PMID:10802664
- KNG1: located in, HDA (part of liver) PMID:25037231; HDA (part of atrium auricular region; part of myocardium of atrium) PMID:27559042; HDA (part of omentum) PMID:28675934
- L1CAM: located in, HDA (part of atrium auricular region; part of myocardium of atrium) PMID:27559042
- LAMA1 (laminin subunit alpha 1): colocalizes with, TAS (part of heart left ventricle) PMID:22261194 | located in, HDA (part of embryonic stem cell) PMID:23658023; ISS; IEA
